Organism: Caenorhabditis elegans
Source: Alliance of Genome Resources disease annotations
Evidence codes: IEA electronic annotation

Associated genes (1):
- grdn-1 (Girdin homolog): implicated via orthology, IEA based on CCDC88C (Hsa)

Disease: congenital hydrocephalus 1
A congenital hydrocephalus that has material basis in homozygous mutation in the CCDC88C gene on chromosome 14q32.
Identifier: DOID:0070682
Synonyms: HYC1; nonsyndromic hydrocephalus, autosomal recessive 1
Parent terms: is a autosomal recessive disease; is a congenital hydrocephalus
